Curated Gene Ontology annotations of one organism
Evidence codes: ISS sequence or structural similarity

glycerol kinase activity (molecular function, GO:0004370)
- glpK (Glycerol kinase): enables, ISS

homocitrate synthase activity (molecular function, GO:0004410)
- M164_1229 (Homocitrate synthase): enables, ISS

ribonucleoside triphosphate phosphatase activity (molecular function, GO:0017111)
- M164_0048 (Probable inosine/xanthosine triphosphatase): enables, ISS

proteasome core complex, alpha-subunit complex (cellular component, GO:0019773)
- psmA (Proteasome subunit alpha): part of, ISS

glycerol metabolic process (biological process, GO:0006071)
- glpK: involved in, ISS

Organism: Saccharolobus islandicus M.16.4
